# Wnt signaling network

Organism: Rattus norvegicus
Source: NCI-Nature Pathway Interaction Database, Enrichment Map gene sets
Note: members projected from human orthologs

Genes (25):
Atp6ap2 Cthrc1 Dkk1 Fzd1 Fzd2 Fzd4 Fzd5 Fzd6 Fzd8 Fzd9 Igfbp4 Kremen1 Lrp5 Lrp6 Ror2 Rspo1 Ryk Wif1 Wnt1 Wnt2 Wnt3 Wnt3a Wnt5a Wnt7a Wnt7b
